Disease: optic disc anomalies with retinal and/or macular dystrophy
Species: Homo sapiens
Database: Rat Genome Database disease ontology annotations
Description: A microphthalmia that has material basis in homozygous mutation in the SIX6 gene on chromosome 14q23.
Identifier: DOID:0080635
Synonyms: COLOBOMATOUS OPTIC DISC-MACULAR ATROPHY-CHORIORETINOPATHY SYNDROME; ODRMD; SIX6-RELATED CONDITION
Parent terms: is a autosomal recessive disease; is a microphthalmia
Evidence codes: IAGP association of genotype and phenotype

Genes annotated directly (1):
- SIX6 (SIX homeobox 6): IAGP from OMIM
